Organism: Homo sapiens
Source: Harmonizome dataset Reactome Pathways 2014
Set type: pathway

Genes (483):
ZNF676, ZNF311, ZNF431, MED25, ZNF721, MED23, NR1H3, ZNF483, MAML2, ZKSCAN1, ZNF496, CREBBP, ZNF626, ZNF700, ZNF493, SMURF2, ZNF43, ESR2, ZNF235, ZNF563, ZNF26, ZNF677, ZNF556, ZNF324B, ZNF480,
ZNF621, PPARA, ZNF324, ZNF250, ZNF710, ZNF30, ZNF597, NR1H2, MEN1, UBE2D1, ZNF678, ESRRG, THRA, ZNF589, NPPA, ZNF471, ZNF227, UBA52, ZNF100, ZNF510, ZNF699, ZNF442, ZNF441, ZNF735, ZFP30,
CCNC, ZNF691, ZNF664, ZNF189, ESRRA, ZNF221, TGIF2, ZNF274, VDR, ZNF606, ZNF549, ZNF415, ESRRB, ZNF74, NR2C2, NR3C2, NCOR2, ZNF705EP, MAMLD1, ZNF473, MED31, ZKSCAN8, ZNF223, RXRA, ZNF567,
ZNF582, TRIM28, SMAD7, MED17, ZNF585B, ZNF138, ZNF554, ZNF804B, ZFP69, ZNF692, ZNF706, ZNF33A, SKI, ZNF71, ZNF433, NR2F6, ZNF180, NOTCH4, NR1I3, ZNF716, ZNF560, ZNF727, ZNF354C, NRBF2, MED1,
ZNF343, ZNF285, ZNF347, ZNF684, ZNF257, ZNF627, ZNF679, ZNF616, ZNF776, ZNF267, ZNF738, ZNF559, ZNF600, ZNF577, ZNF561, ZFP14, ZNF544, ZNF197, ZNF140, ZNF175, TRIM33, RARA, KRABD5, ZNF562, ZNF713,
ZNF461, ZNF773, ZNF689, ZNF317, NR6A1, ZNF670, ZNF564, ZNF624, ZNF10, ZNF20, ZNF92, ZNF470, ESR1, NOTCH2, ZNF585A, ZNF703, ZNF136, ZNF19, ZNF141, ZNF479, ZNF770, ZNF12, ZNF772, ZNF429, ZNF875,
ZNF737, WWTR1, ZFP2, ZNF492, ZNF671, NEDD4L, ZNF382, HNF4G, ZNF135, ZNF214, AR, ZNF248, ZNF114, ZNF230, ZNF263, ZNF596, ZNF714, ZIM3, ZNF99, ZNF568, E2F5, ZNF302, NR1H4, ZNF764, ZNF688,
ZNF726, RXRB, ZNF18, ZNF583, GATA4, ZNF446, CCNT2, ZNF333, ZNF749, MED27, ZNF418, ZNF586, ZNF569, ZNF440, ZSCAN32, ZNF416, ZNF41, ZNF224, NR2E3, ZNF614, ZNF573, ZNF668, ZNF775, JUNB, ZNF256,
MED20, ZNF675, ZNF792, ZNF782, ZNF124, MED13, ZNF264, ZNF514, ZNF777, SMAD4, NR4A3, ZNF529, ZNF840P, HIPK2, ZNF485, TBL1XR1, ZNF705F, ZNF273, RPS27A, SMAD2, ZNF658, ZNF506, RXRG, ZNF705D, ZNF548,
ZNF222, PARP1, ZNF77, ZNF605, TGIF1, ZNF320, ZNF398, ZNF417, ZNF726P1, MED30, ZNF724, ZNF28, ZFP1, RORC, ZNF282, UBE2D3, KRABD4, ZNF778, CHD9, NCOR1, ZNF213, ZNF613, ZNF625, ZNF709, ZNF641,
ZNF112, ZNF571, ZNF133, ZNF619, ZNF707, ZNF205, ZNF610, ZNF354B, ZNF154, TEAD1, ZNF839, MED15, ZNF705G, ZNF184, ZNF430, RORB, ZNF286A, ZNF37A, CCNT1, ZNF660, HELZ2, SMARCD3, RBL1, ZNF528, ZNF552,
ZFP69B, CCN2, ZNF212, NR4A1, ZNF234, SMAD3, MAML1, ZNF705A, ZNF767P, ZNF704, ZFP90, MED10, ZNF658B, ZNF790, ZNF550, NCOA2, SKIL, ZNF225, ZNF587, ZNF17, ZNF211, ZNF419, NR5A2, ZNF233, RORA,
MED24, ZNF717, ZSCAN25, ZNF555, ZNF157, ZNF667, ZNF304, ZNF79, ZNF45, ZIM2, ZFP37, MED14, TEAD3, ZNF468, ZNF2, PRDM7, ZNF547, ZNF570, ZNF75A, ZNF517, MED4, TFDP1, ZNF662, ZNF711, ZNF443,
NR4A2, ZNF530, MAML3, ZNF334, MED8, MED7, UBC, ZNF566, ZNF730, ZNF394, ZNF620, ZNF546, ZNF33B, ZNF268, NOTCH3, SERPINE1, YAP1, ZNF540, ZNF439, CDKN2B, ZIK1, USP9X, ZNF195, HIPK1, ZNF649,
ZNF740, ZNF215, ZNF557, ZKSCAN7, PPARD, ZNF747, MED6, ZNF750, MED16, ZNF454, NR1I2, ZNF436, HDAC1, ZNF169, ZNF655, NR2C2AP, ZNF729, NR3C1, E2F4, ZNF208, NKX2-5, ZNF23, ZNF266, TBX5, ZNF254,
ZNF682, ZNF202, ZNF860, ZNF665, ZNF383, ZNF484, ZNF155, ZNF500, ZNF445, ZNF669, ZNF565, NR2F1, ZNF681, ZNF732, ZNF432, ZNF3, ZNF543, ZNF101, TGS1, ZNF701, HNF4A, SP1, ZNF350, THRB, ZNF70,
MED12, ZNF718, ZNF420, ZNF551, KRABD3, NR1D1, ZNF799, ZNF615, ZFP28, NR1D2, PPARG, ZKSCAN4, ZNF354A, ZNF696, KAT2B, ZNF160, ZNF14, ZNF599, RNF111, ZNF791, ZKSCAN3, NCOA1, ZNF425, ZNF486, ZNF490,
KAT2A, ZNF611, RARB, PPM1A, ZNF331, ZNF34, CARM1, CDK9, ZNF25, ZNF337, TBL1X, NR5A1, ZNF785, NRBP1, NR2E1, ZNF460, ZNF226, ZNF200, PGR, ZNF287, ZNF708, TEAD4, ZNF793, ZNF75CP, NR0B2,
ZNF697, ZNF584, SNW1, NCOA6, RARG, ZNF680, NR0B1, MYC, ZNF426, UBB, ZKSCAN5, ZNF519, ZNF300, ZNF253, CDK8, TEAD2, NOTCH1, ZNF771, ZNF746, ZNF607, RUNX2, ZNF761, ZNF774, NR2C1, ZNF75D,
ZNF595, TFDP2, ZNF558, MED26, ZNF736, RBPJ, ZNF702P, ZNF786

Gene set: Generic Transcription Pathway
Link: http://www.reactome.org/PathwayBrowser/#/R-HSA-212436
